Organism: Homo sapiens
Source: Harmonizome dataset GO Biological Process Annotations
Set type: biological process
Association: gene-biological process associations from curated gene annotations
Measurement: association by literature curation

Genes (28):
IL21, FCER1G, SPON2, MALT1, SASH3, TLR2, TLR4, RSAD2, FFAR3, MIF, TRAF6, TNFSF4, SEMA7A, WNT5A, CD36, PRKCZ, TEK, GPRC5B, FZD5, CD74, XCL1, FFAR2, NOD2, BCL10, TRAF2,
TNFRSF14, F2RL1, MAP3K7

Gene set: positive regulation of cytokine production involved in immune response
Any process that activates or increases the frequency, rate, or extent of cytokine production that contributes to an immune response. (Gene Ontology, GO_0002720)
Link: http://amigo.geneontology.org/amigo/term/GO:0002720
